RHOB (Homo sapiens): relations recorded in curated interaction databases

RHOB interacts with AAAS (BioGRID) [PMID 31871319]; ABCB7 (BioGRID) [PMID 31871319]; ABCC1 (BioGRID) [PMID 31871319, 34079125]; ABCC5 (BioGRID) [PMID 31871319, 34079125]; ABI1 (BioGRID) [PMID 34079125]; ABLIM1 (BioGRID) [PMID 34079125]; ABR (BioGRID) [PMID 31871319, 34079125]; ACAT1 (BioGRID) [PMID 31871319]; ACOT9 (BioGRID) [PMID 34079125]; ACSL4 (BioGRID) [PMID 31871319, 34079125]; ACTA1 (BioGRID) [PMID 34079125]; ACTC1 (BioGRID) [PMID 31871319]; ACVR1B (BioGRID) [PMID 31871319]; ADAM9 (BioGRID) [PMID 31871319]; ADCY3 (BioGRID) [PMID 31871319, 34079125]; ADCY6 (BioGRID) [PMID 31871319]; ADCY9 (BioGRID) [PMID 31871319, 34079125]; ADD3 (BioGRID) [PMID 34079125]; ADGRE5 (BioGRID) [PMID 31871319]; ADGRG6 (BioGRID) [PMID 31871319]; ADGRL1 (BioGRID) [PMID 31871319]; ADGRL2 (BioGRID) [PMID 31871319, 34079125]; AFDN (BioGRID) [PMID 34079125]; AFG3L2 (BioGRID) [PMID 31871319]; AGFG1 (BioGRID) [PMID 31871319].
RHOB interacts with AHCYL2 (BioGRID) [PMID 31871319, 34079125]; AKAP12 (BioGRID) [PMID 34079125]; AKAP13 (BioGRID) [PMID 34079125]; AKAP5 (BioGRID) [PMID 31871319, 34079125]; ALCAM (BioGRID) [PMID 34079125]; ALDH1B1 (BioGRID) [PMID 31871319]; ALPL (BioGRID) [PMID 31871319]; AMER1 (BioGRID) [PMID 31871319]; ANK3 (BioGRID) [PMID 34079125]; ANKRD13A (BioGRID) [PMID 35271311]; ANKRD26 (BioGRID) [PMID 34079125]; ANLN (BioGRID) [PMID 31871319, 34079125]; ANO6 (BioGRID) [PMID 31871319, 34079125]; ANTXR1 (BioGRID) [PMID 31871319]; ANTXR2 (BioGRID) [PMID 34079125]; ANXA2 (BioGRID) [PMID 31871319]; AP2B1 (BioGRID) [PMID 31871319]; AP2M1 (BioGRID) [PMID 31871319]; APBB1 (BioGRID) [PMID 34079125]; APPL1 (BioGRID) [PMID 34079125]; ARF1 (BioGRID) [PMID 34079125]; ARF6 (BioGRID) [PMID 34079125]; ARFIP1 (BioGRID) [PMID 34079125]; ARHGAP1 (BioGRID) [PMID 31871319, 34079125]; ARHGAP11A (BioGRID) [PMID 34079125].
RHOB interacts with ARHGAP12 (BioGRID) [PMID 34079125]; ARHGAP17 (BioGRID) [PMID 34079125]; ARHGAP18 (BioGRID) [PMID 34079125]; ARHGAP21 (BioGRID) [PMID 31871319, 34079125]; ARHGAP29 (BioGRID) [PMID 34079125]; ARHGAP32 (BioGRID) [PMID 31871319, 34079125]; ARHGAP35 (IntAct/BioGRID) [PMID 32203420, 34079125]; ARHGAP39 (BioGRID) [PMID 31871319, 34079125]; ARHGAP5 (BioGRID) [PMID 31871319, 34079125]; ARHGDIA (IntAct/BioGRID) [PMID 19637314, 34079125]; ARHGDIG (BioGRID/HPRD) [PMID 8939998]; ARHGEF1 (IntAct/BioGRID) [PMID 19637314, 31871319, 33961781, 34079125]; ARHGEF11 (BioGRID) [PMID 31871319, 34079125]; ARHGEF12 (BioGRID) [PMID 31871319, 34079125]; ARHGEF16 (BioGRID) [PMID 34079125]; ARHGEF18 (BioGRID) [PMID 31871319, 34079125]; ARHGEF2 (BioGRID) [PMID 31871319, 34079125]; ARHGEF26 (BioGRID) [PMID 31871319, 34079125]; ARHGEF3 (BioGRID/HPRD) [PMID 12221096]; ARL13B (BioGRID) [PMID 31871319, 34079125]; ARL6IP5 (BioGRID) [PMID 31871319]; ARL8B (BioGRID) [PMID 31871319]; ARVCF (BioGRID) [PMID 34079125]; ASH1L (BioGRID) [PMID 31871319]; ASNS (BioGRID) [PMID 31871319].
RHOB interacts with ATAD1 (BioGRID) [PMID 31871319]; ATAD3A (BioGRID) [PMID 31871319]; ATP11A (BioGRID) [PMID 31871319]; ATP13A3 (BioGRID) [PMID 31871319, 34079125]; ATP1A1 (BioGRID) [PMID 31871319, 34079125]; ATP1B1 (BioGRID) [PMID 31871319]; ATP1B3 (BioGRID) [PMID 31871319]; ATP2B1 (BioGRID) [PMID 31871319, 34079125]; ATP2B4 (BioGRID) [PMID 31871319, 34079125]; ATP5PO (BioGRID) [PMID 31871319]; ATP7A (BioGRID) [PMID 31871319, 34079125]; AUP1 (BioGRID) [PMID 31871319]; AURKA (BioGRID) [PMID 34079125]; B2M (BioGRID) [PMID 31871319]; BAIAP2 (BioGRID) [PMID 31871319, 34079125]; BAIAP2L1 (BioGRID) [PMID 31871319, 34079125]; BAP1 (BioGRID) [PMID 35446349]; BASP1 (BioGRID) [PMID 31871319, 34079125]; BCR (BioGRID) [PMID 31871319, 34079125]; BLTP1 (BioGRID) [PMID 31871319]; BMPR1A (BioGRID) [PMID 31871319]; BMPR2 (BioGRID) [PMID 31871319]; BMS1 (BioGRID) [PMID 31871319, 34079125]; BRAF (BioGRID) [PMID 31871319, 34079125]; BROX (BioGRID) [PMID 31871319].
RHOB interacts with BRSK2 (BioGRID) [PMID 34079125]; BSG (BioGRID) [PMID 31871319, 34079125]; C1orf21 (BioGRID) [PMID 34079125]; C2CD2 (BioGRID) [PMID 31871319]; C2CD2L (BioGRID) [PMID 34079125]; C2CD4C (BioGRID) [PMID 34079125]; C2CD5 (BioGRID) [PMID 31871319, 34079125]; CABLES1 (BioGRID) [PMID 31871319]; CACHD1 (BioGRID) [PMID 34079125]; CANX (BioGRID) [PMID 31871319, 34079125]; CARMIL1 (BioGRID) [PMID 34079125]; CASK (BioGRID) [PMID 31871319, 34079125]; CAV1 (BioGRID) [PMID 31871319, 34079125]; CAV2 (BioGRID) [PMID 31871319]; CAVIN1 (BioGRID) [PMID 31871319, 34079125]; CAVIN3 (BioGRID) [PMID 31871319]; CBARP (BioGRID) [PMID 31871319, 34079125]; CC2D1A (BioGRID) [PMID 34079125]; CCDC28A (BioGRID) [PMID 31871319]; CCDC59 (BioGRID) [PMID 34079125]; CCDC8 (BioGRID) [PMID 31871319, 34079125]; CCDC88A (BioGRID) [PMID 31871319, 34079125]; CCDC88C (BioGRID) [PMID 31871319, 34079125]; CCM2 (BioGRID) [PMID 31871319]; CCN1 (BioGRID) [PMID 31871319].
RHOB interacts with CCNB1 (BioGRID) [PMID 34079125]; CCNY (BioGRID) [PMID 34079125]; CCT4 (BioGRID) [PMID 34079125]; CCT6A (BioGRID) [PMID 34079125]; CD44 (BioGRID) [PMID 31871319, 34079125]; CD81 (IntAct/BioGRID) [PMID 30024968, 32900848]; CD99 (BioGRID) [PMID 31871319, 34079125]; CDC27 (BioGRID) [PMID 34079125]; CDC42 (BioGRID) [PMID 31871319]; CDC42BPA (BioGRID) [PMID 31871319, 34079125]; CDC42BPB (BioGRID) [PMID 31871319, 34079125]; CDC42EP1 (BioGRID) [PMID 31871319, 34079125]; CDC42EP4 (BioGRID) [PMID 31871319, 34079125]; CDCA3 (BioGRID) [PMID 31871319, 34079125]; CDH2 (BioGRID) [PMID 31871319]; CDK16 (BioGRID) [PMID 34079125]; CDK5 (BioGRID) [PMID 31871319]; CDKN2A (BioGRID) [PMID 31871319]; CEMIP2 (BioGRID) [PMID 31871319, 34079125]; CEP55 (BioGRID) [PMID 31871319, 34079125]; CEP89 (BioGRID) [PMID 31871319, 34079125]; CERK (BioGRID) [PMID 31871319]; CFTR (IntAct) [PMID 36012204]; CHCHD3 (BioGRID) [PMID 31871319, 34079125]; CHEK1 (BioGRID) [PMID 30297842].
RHOB interacts with CIT (BioGRID) [PMID 8543060, 31871319, 34079125]; CKB (BioGRID) [PMID 31871319]; CLCN7 (BioGRID) [PMID 31871319, 34079125]; CLDN1 (BioGRID) [PMID 34079125]; CLDN3 (BioGRID) [PMID 31871319]; CLIC1 (BioGRID) [PMID 31871319]; CLTC (BioGRID) [PMID 31871319]; CMIP (BioGRID) [PMID 31871319]; CMPK1 (BioGRID) [PMID 31871319]; CNKSR1 (BioGRID) [PMID 34187934]; CNNM3 (BioGRID) [PMID 31871319, 34079125]; CNNM4 (BioGRID) [PMID 34079125]; CNP (BioGRID) [PMID 31871319, 34079125]; COASY (BioGRID) [PMID 31871319]; COBL (BioGRID) [PMID 31871319]; CORO1C (BioGRID) [PMID 22939629]; CPD (BioGRID) [PMID 31871319, 34079125]; CPNE8 (BioGRID) [PMID 31871319, 34079125]; CRIM1 (BioGRID) [PMID 31871319]; CSE1L (BioGRID) [PMID 31871319]; CSNK1A1 (BioGRID) [PMID 31871319, 34079125]; CSNK1G3 (BioGRID) [PMID 31871319, 34079125]; CTDSP1 (BioGRID) [PMID 31871319, 34079125]; CTNNA1 (BioGRID) [PMID 31871319, 34079125]; CTNNB1 (BioGRID) [PMID 31871319].
RHOB interacts with CTNND1 (BioGRID) [PMID 31871319, 34079125]; CUL2 (BioGRID) [PMID 25540389]; CXADR (BioGRID) [PMID 31871319, 34079125]; CXCR4 (BioGRID) [PMID 31871319]; CYFIP1 (BioGRID) [PMID 34079125]; DAAM1 (IntAct/BioGRID) [PMID 18218625, 31871319]; DAB2 (BioGRID) [PMID 31871319]; DAB2IP (BioGRID) [PMID 34079125]; DAG1 (BioGRID) [PMID 31871319, 34079125]; DCBLD1 (BioGRID) [PMID 31871319]; DCUN1D3 (BioGRID) [PMID 34079125]; DDR2 (BioGRID) [PMID 31871319]; DDX18 (BioGRID) [PMID 31871319, 34079125]; DDX24 (BioGRID) [PMID 34079125]; DDX31 (BioGRID) [PMID 31871319, 34079125]; DDX47 (BioGRID) [PMID 31871319]; DDX52 (BioGRID) [PMID 31871319, 34079125]; DDX56 (BioGRID) [PMID 31871319, 34079125]; DENND2C (BioGRID) [PMID 34079125]; DEPDC1 (BioGRID) [PMID 34079125]; DEPDC1B (BioGRID) [PMID 31871319, 34079125]; DEPDC7 (BioGRID) [PMID 31871319]; DGKD (BioGRID) [PMID 31871319, 34079125]; DGKH (BioGRID) [PMID 31871319, 34079125]; DHCR7 (BioGRID) [PMID 31871319, 34079125].
RHOB interacts with DHX30 (BioGRID) [PMID 34079125]; DIAPH1 (IntAct/BioGRID) [PMID 18218625, 31871319, 34079125]; DIAPH2 (BioGRID) [PMID 31871319, 34079125]; DIAPH3 (BioGRID) [PMID 31871319, 34079125]; DIP2A (BioGRID) [PMID 34079125]; DIP2B (BioGRID) [PMID 34079125]; DLG1 (BioGRID) [PMID 31871319, 34079125]; DLG3 (BioGRID) [PMID 34079125]; DLG5 (BioGRID) [PMID 31871319, 34079125]; DLGAP4 (BioGRID) [PMID 34079125]; DOCK1 (BioGRID) [PMID 34079125]; DOCK11 (BioGRID) [PMID 34079125]; DOCK7 (BioGRID) [PMID 34079125]; DOCK9 (BioGRID) [PMID 31871319, 34079125]; DOLPP1 (BioGRID) [PMID 34079125]; DSC2 (BioGRID) [PMID 31871319, 34079125]; DSC3 (BioGRID) [PMID 34079125]; DSG2 (BioGRID) [PMID 31871319, 34079125]; DTNA (BioGRID) [PMID 34079125]; DUT (IntAct/BioGRID) [PMID 19637314, 31871319]; ECT2 (BioGRID) [PMID 31871319, 34079125]; EEPD1 (BioGRID) [PMID 34079125]; EFNB1 (BioGRID) [PMID 31871319, 34079125]; EFNB2 (BioGRID) [PMID 34079125]; EFR3A (BioGRID) [PMID 31871319, 34079125].
RHOB interacts with EFR3B (BioGRID) [PMID 31871319, 34079125]; EGFR (BioGRID) [PMID 31871319, 34079125]; EHBP1 (BioGRID) [PMID 31871319, 34079125]; EHD1 (BioGRID) [PMID 31871319, 34079125]; EHD2 (BioGRID) [PMID 31871319]; EIF1B (IntAct) [PMID 19637314]; ELAVL1 (BioGRID) [PMID 19322201]; ELOA (BioGRID) [PMID 34079125]; EMC2 (BioGRID) [PMID 27342126]; EPB41L1 (BioGRID) [PMID 31871319, 34079125]; EPB41L2 (BioGRID) [PMID 34079125]; EPB41L5 (BioGRID) [PMID 31871319, 34079125]; EPHA2 (BioGRID) [PMID 31871319, 34079125]; EPHA5 (BioGRID) [PMID 31871319]; EPHA7 (BioGRID) [PMID 31871319, 34079125]; EPHB2 (BioGRID) [PMID 34079125]; EPHB4 (BioGRID) [PMID 31871319, 34079125]; EPN1 (BioGRID) [PMID 34079125]; EPN2 (BioGRID) [PMID 31871319, 34079125]; EPPK1 (BioGRID) [PMID 34079125]; EPS8 (BioGRID) [PMID 34079125]; ERBB2 (BioGRID) [PMID 31871319]; ERBIN (BioGRID) [PMID 31871319, 34079125]; ERLIN1 (BioGRID) [PMID 31871319]; ESR2 (BioGRID) [PMID 29509190].
RHOB interacts with ESYT1 (BioGRID) [PMID 31871319, 34079125]; ESYT2 (BioGRID) [PMID 31871319, 34079125]; ETFB (BioGRID) [PMID 31871319]; EXOC2 (BioGRID) [PMID 34079125]; EXOC3 (BioGRID) [PMID 34079125]; F11R (BioGRID) [PMID 34079125]; FAM131B (BioGRID) [PMID 31871319, 34079125]; FAM135A (BioGRID) [PMID 34079125]; FAM171A1 (BioGRID) [PMID 31871319, 34079125]; FAM171A2 (BioGRID) [PMID 34079125]; FAM171B (BioGRID) [PMID 34079125]; FAM234A (BioGRID) [PMID 31871319]; FAM83B (BioGRID) [PMID 31871319, 34079125]; FAM91A1 (BioGRID) [PMID 34079125]; FARP1 (BioGRID) [PMID 31871319, 34079125]; FARSA (BioGRID) [PMID 31871319]; FARSB (BioGRID) [PMID 31871319]; FASTKD5 (BioGRID) [PMID 34079125]; FAT1 (BioGRID) [PMID 31871319]; FAT4 (BioGRID) [PMID 31871319]; FBN1 (IntAct) [PMID 19637314]; FBXO42 (IntAct) [PMID 19637314]; FCHO2 (BioGRID) [PMID 31871319, 34079125]; FERMT2 (BioGRID) [PMID 31871319, 34079125]; FLOT1 (BioGRID) [PMID 31871319].
RHOB interacts with FLOT2 (BioGRID) [PMID 31871319, 34079125]; FLRT2 (BioGRID) [PMID 31871319]; FLVCR1 (BioGRID) [PMID 31871319, 34079125]; FMN2 (BioGRID) [PMID 31871319, 34079125]; FMNL1 (BioGRID) [PMID 31871319]; FMNL2 (BioGRID) [PMID 31871319, 34079125]; FNBP1 (BioGRID) [PMID 34079125]; FNTA (HPRD) [PMID 7713879]; FRS2 (BioGRID) [PMID 31871319, 34079125]; FTSJ1 (BioGRID) [PMID 31871319]; FYN (BioGRID) [PMID 31871319]; FZD6 (BioGRID) [PMID 31871319]; GAB1 (BioGRID) [PMID 34079125]; GANAB (BioGRID) [PMID 31871319]; GARRE1 (BioGRID) [PMID 34079125]; GIPC1 (BioGRID) [PMID 31871319]; GJA1 (BioGRID) [PMID 31871319, 34079125]; GNA11 (BioGRID) [PMID 31871319]; GNA13 (BioGRID) [PMID 31871319]; GNAI2 (BioGRID) [PMID 31871319]; GNAS (BioGRID) [PMID 31871319]; GNB4 (BioGRID) [PMID 31871319]; GNG12 (BioGRID) [PMID 31871319]; GNL3L (BioGRID) [PMID 34079125]; GOLGA8O (BioGRID) [PMID 31871319].
RHOB interacts with GPRC5A (BioGRID) [PMID 31871319, 34079125]; GPRIN1 (BioGRID) [PMID 31871319, 34079125]; GPRIN3 (BioGRID) [PMID 34079125]; GTPBP4 (BioGRID) [PMID 34079125]; GTPBP6 (BioGRID) [PMID 31871319]; H3-3A (BioGRID) [PMID 34079125]; H3-3B (BioGRID) [PMID 34079125]; HACD3 (BioGRID) [PMID 31871319]; HADHA (BioGRID) [PMID 31871319]; HERC1 (BioGRID) [PMID 31871319]; HGS (BioGRID) [PMID 34079125]; HIP1 (BioGRID) [PMID 31871319, 34079125]; HIP1R (BioGRID) [PMID 31871319, 34079125]; HLA-A (BioGRID) [PMID 31871319, 34079125]; HLA-B (BioGRID) [PMID 31871319]; HLA-C (BioGRID) [PMID 31871319, 34079125]; HNRNPH1 (BioGRID) [PMID 26760575]; HNRNPU (BioGRID) [PMID 22939629]; HPRT1 (BioGRID) [PMID 31871319]; HSD17B10 (BioGRID) [PMID 31871319]; HSD17B12 (BioGRID) [PMID 34079125]; HSPA12A (BioGRID) [PMID 31871319]; HSPA9 (BioGRID) [PMID 34079125]; HYCC1 (BioGRID) [PMID 31871319, 34079125]; IFNGR1 (BioGRID) [PMID 31871319, 34079125].
RHOB interacts with IGF1R (BioGRID) [PMID 34079125]; IGF2R (BioGRID) [PMID 31871319, 34079125]; IGSF3 (BioGRID) [PMID 31871319, 34079125]; IL1RAP (BioGRID) [PMID 31871319]; IL6ST (BioGRID) [PMID 31871319]; ILF2 (BioGRID) [PMID 22939629]; IMMT (BioGRID) [PMID 31871319]; INPPL1 (BioGRID) [PMID 31871319, 34079125]; INSR (IntAct/BioGRID) [PMID 14722096, 34079125]; IQGAP1 (BioGRID) [PMID 31871319, 34079125]; IQGAP2 (BioGRID) [PMID 34079125]; IQGAP3 (BioGRID) [PMID 31871319]; IQSEC1 (BioGRID) [PMID 34079125]; IQSEC2 (BioGRID) [PMID 34079125]; IRS2 (BioGRID) [PMID 34079125]; IRS4 (BioGRID) [PMID 31871319, 34079125]; ITCH (BioGRID) [PMID 31871319]; ITGA1 (BioGRID) [PMID 31871319]; ITGA2 (BioGRID) [PMID 31871319, 34079125]; ITGA3 (BioGRID) [PMID 31871319]; ITGA5 (BioGRID) [PMID 31871319]; ITGA6 (BioGRID) [PMID 31871319, 34079125]; ITGAV (BioGRID) [PMID 31871319]; ITGB1 (BioGRID) [PMID 31871319, 34079125]; ITGB5 (BioGRID) [PMID 31871319].
RHOB interacts with ITSN1 (BioGRID) [PMID 34079125]; JAG1 (BioGRID) [PMID 31871319]; JAG2 (BioGRID) [PMID 34079125]; JAK1 (BioGRID) [PMID 31871319]; JAM3 (BioGRID) [PMID 34079125]; JPH1 (BioGRID) [PMID 31871319, 34079125]; JUP (BioGRID) [PMID 31871319, 34079125]; KANK2 (BioGRID) [PMID 34079125]; KCTD10 (IntAct) [PMID 19637314]; KIAA1549 (BioGRID) [PMID 31871319, 34079125]; KIDINS220 (BioGRID) [PMID 31871319, 34079125]; KIF14 (BioGRID) [PMID 31871319, 34079125]; KIF16B (BioGRID) [PMID 34079125]; KIF20A (BioGRID) [PMID 34079125]; KIF26A (BioGRID) [PMID 31871319]; KIF26B (BioGRID) [PMID 31871319]; KIRREL1 (BioGRID) [PMID 31871319, 34079125]; KPNA1 (BioGRID) [PMID 31871319]; KPNA2 (BioGRID) [PMID 34079125]; KRIT1 (BioGRID) [PMID 31871319]; LAMTOR1 (BioGRID) [PMID 31871319, 34079125]; LAMTOR3 (BioGRID) [PMID 22939629]; LANCL2 (BioGRID) [PMID 31871319]; LLGL1 (BioGRID) [PMID 31871319, 34079125]; LMAN1 (BioGRID) [PMID 31871319].
RHOB interacts with LNPEP (BioGRID) [PMID 31871319, 34079125]; LONP1 (BioGRID) [PMID 31871319]; LPCAT1 (BioGRID) [PMID 31871319]; LRP10 (BioGRID) [PMID 31871319]; LRP4 (BioGRID) [PMID 31871319, 34079125]; LRP6 (BioGRID) [PMID 31871319, 34079125]; LRP8 (BioGRID) [PMID 34079125]; LRRC1 (BioGRID) [PMID 34079125]; LRRC57 (BioGRID) [PMID 34079125]; LRRC8A (BioGRID) [PMID 31871319]; LRRC8D (BioGRID) [PMID 31871319]; LSR (BioGRID) [PMID 31871319, 34079125]; LYN (BioGRID) [PMID 31871319, 34079125]; LZTS1 (BioGRID) [PMID 34079125]; LZTS2 (BioGRID) [PMID 34079125]; MACF1 (BioGRID) [PMID 31871319, 34079125]; MACROH2A1 (BioGRID) [PMID 31871319]; MAGI1 (BioGRID) [PMID 34079125]; MAP1A (IntAct/BioGRID) [PMID 18056259, 19637314]; MAP2K1 (BioGRID) [PMID 34079125]; MAP3K21 (BioGRID) [PMID 34079125]; MAP4K4 (BioGRID) [PMID 31871319, 34079125]; MAP4K5 (BioGRID) [PMID 34079125]; MAPT (IntAct) [PMID 35063084]; MARCKS (BioGRID) [PMID 31871319, 34079125].
RHOB interacts with MARCKSL1 (BioGRID) [PMID 34079125]; MARK2 (BioGRID) [PMID 31871319, 34079125]; MARK3 (BioGRID) [PMID 31871319, 34079125]; MARVELD2 (BioGRID) [PMID 34079125]; MCAM (BioGRID) [PMID 31871319, 34079125]; MCM10 (BioGRID) [PMID 34079125]; MCU (BioGRID) [PMID 31871319]; MDN1 (BioGRID) [PMID 31871319]; MFAP3 (BioGRID) [PMID 31871319]; MICAL3 (BioGRID) [PMID 34079125]; MICALL1 (BioGRID) [PMID 31871319, 34079125]; MINK1 (BioGRID) [PMID 31871319, 34079125]; MKRN2 (BioGRID) [PMID 32460013]; MPP7 (BioGRID) [PMID 31871319, 34079125]; MPRIP (BioGRID) [PMID 31871319]; MPZL1 (BioGRID) [PMID 31871319, 34079125]; MRC2 (BioGRID) [PMID 31871319]; MRPL16 (BioGRID) [PMID 31871319]; MRPS5 (BioGRID) [PMID 31871319]; MRTO4 (BioGRID) [PMID 31871319]; MSN (BioGRID) [PMID 31871319, 34079125]; MTMR1 (BioGRID) [PMID 31871319, 34079125]; MTRF1 (BioGRID) [PMID 33961781]; MUC13 (BioGRID) [PMID 31871319]; MYL6 (BioGRID) [PMID 34079125].
RHOB interacts with MYL6B (BioGRID) [PMID 31871319]; MYO18A (BioGRID) [PMID 31871319]; MYO1C (BioGRID) [PMID 34079125]; MYO1D (BioGRID) [PMID 31871319]; MYO1E (BioGRID) [PMID 31871319, 34079125]; MYO6 (BioGRID) [PMID 31871319, 34079125]; MYO9A (BioGRID) [PMID 31871319, 34079125]; MYO9B (BioGRID) [PMID 31871319, 34079125]; MYOF (BioGRID) [PMID 31871319]; NBEA (BioGRID) [PMID 34079125]; NCAM1 (BioGRID) [PMID 34079125]; NCKAP5L (BioGRID) [PMID 31871319, 34079125]; NCLN (BioGRID) [PMID 31871319, 34079125]; NCOA7 (BioGRID) [PMID 34079125]; NDC1 (BioGRID) [PMID 34079125]; NDRG1 (BioGRID) [PMID 31871319, 34079125]; NDUFAF2 (BioGRID) [PMID 34079125]; NDUFS1 (BioGRID) [PMID 31871319]; NECTIN2 (BioGRID) [PMID 31871319, 34079125]; NECTIN3 (BioGRID) [PMID 31871319]; NEDD4L (BioGRID) [PMID 26949039]; NEK2 (IntAct) [PMID 19637314]; NEO1 (BioGRID) [PMID 34079125]; NF1 (BioGRID) [PMID 34079125]; NF2 (BioGRID) [PMID 31871319, 34079125].
RHOB interacts with NGEF (IntAct) [PMID 19637314]; NHERF1 (BioGRID) [PMID 34079125]; NHERF2 (BioGRID) [PMID 34079125]; NHSL3 (BioGRID) [PMID 34079125]; NIBAN2 (BioGRID) [PMID 31871319, 34079125]; NISCH (BioGRID) [PMID 31871319, 34079125]; NME2 (IntAct) [PMID 19637314]; NOL6 (BioGRID) [PMID 31871319]; NOTCH1 (BioGRID) [PMID 31871319, 34079125]; NOTCH2 (BioGRID) [PMID 31871319, 34079125]; NPTN (BioGRID) [PMID 34079125]; NQO2 (IntAct) [PMID 19637314]; NR3C1 (BioGRID) [PMID 31182584]; NSDHL (BioGRID) [PMID 31871319]; NSF (BioGRID) [PMID 31871319, 34079125]; NUMB (BioGRID) [PMID 31871319, 34079125]; NUP155 (BioGRID) [PMID 31871319]; NUP160 (BioGRID) [PMID 34079125]; NUP205 (BioGRID) [PMID 31871319, 34079125]; NUS1 (BioGRID) [PMID 31871319]; OCLN (BioGRID) [PMID 31871319, 34079125]; OCRL (BioGRID) [PMID 34079125]; OLR1 (BioGRID) [PMID 31871319]; OPA1 (BioGRID) [PMID 31871319, 34079125]; OSBPL11 (BioGRID) [PMID 34079125].
RHOB interacts with OSBPL3 (BioGRID) [PMID 31871319, 34079125]; OSBPL6 (BioGRID) [PMID 34079125]; OSBPL8 (BioGRID) [PMID 34079125]; OXSR1 (BioGRID) [PMID 34079125]; PACSIN2 (BioGRID) [PMID 34079125]; PACSIN3 (BioGRID) [PMID 31871319]; PADI1 (BioGRID) [PMID 31871319]; PAG1 (BioGRID) [PMID 34079125]; PAK2 (BioGRID) [PMID 31871319, 34079125]; PAK4 (BioGRID) [PMID 31871319, 34079125]; PALD1 (BioGRID) [PMID 31871319, 34079125]; PALM (BioGRID) [PMID 31871319, 34079125]; PALM2AKAP2 (BioGRID) [PMID 31871319, 34079125]; PALS1 (BioGRID) [PMID 34079125]; PANX1 (BioGRID) [PMID 31871319, 34079125]; PARD3 (BioGRID) [PMID 31871319, 34079125]; PARD3B (BioGRID) [PMID 31871319, 34079125]; PATJ (BioGRID) [PMID 34079125]; PCDH17 (BioGRID) [PMID 31871319]; PCDH19 (BioGRID) [PMID 31871319]; PCDH7 (BioGRID) [PMID 31871319, 34079125]; PCNX3 (BioGRID) [PMID 31871319, 34079125]; PDE6D (BioGRID/HPRD) [PMID 11786539]; PDHB (BioGRID) [PMID 31871319]; PDHX (BioGRID) [PMID 31871319].
RHOB interacts with PDS5B (BioGRID) [PMID 31871319]; PEAK1 (BioGRID) [PMID 31871319, 34079125]; PFKP (BioGRID) [PMID 31871319]; PFN1 (BioGRID) [PMID 31871319]; PFN2 (BioGRID) [PMID 31871319]; PGGT1B (HPRD) [PMID 7713879]; PHACTR2 (BioGRID) [PMID 34079125]; PHACTR4 (BioGRID) [PMID 31871319, 34079125]; PHB1 (BioGRID) [PMID 31871319]; PHGDH (IntAct) [PMID 19637314]; PHLDB2 (BioGRID) [PMID 31871319, 34079125]; PI4K2A (BioGRID) [PMID 31871319]; PI4KA (BioGRID) [PMID 31871319, 34079125]; PIAS1 (BioGRID) [PMID 30297842]; PICALM (BioGRID) [PMID 31871319, 34079125]; PIK3R1 (BioGRID) [PMID 31871319, 34079125]; PIK3R2 (BioGRID) [PMID 31871319, 34079125]; PIP4K2C (BioGRID) [PMID 31871319]; PIP5K1A (BioGRID) [PMID 34079125]; PKHD1 (BioGRID) [PMID 31871319, 34079125]; PKN1 (BioGRID) [PMID 31871319, 34079125, 34187934]; PKN2 (BioGRID) [PMID 31871319, 34079125]; PKN3 (BioGRID) [PMID 34079125]; PKP2 (BioGRID) [PMID 31871319, 34079125]; PKP4 (BioGRID) [PMID 31871319, 34079125].
RHOB interacts with PLCB1 (BioGRID) [PMID 34079125]; PLCB4 (BioGRID) [PMID 31871319]; PLCH1 (BioGRID) [PMID 34079125]; PLD1 (BioGRID) [PMID 31871319, 34079125]; PLEKHA1 (BioGRID) [PMID 31871319, 34079125]; PLEKHA5 (BioGRID) [PMID 31871319, 34079125]; PLEKHA7 (BioGRID) [PMID 34079125]; PLEKHG3 (BioGRID) [PMID 31871319, 34079125]; PLEKHO2 (BioGRID) [PMID 34079125]; PLK1 (BioGRID) [PMID 34079125]; PLSCR3 (BioGRID) [PMID 31871319]; PLXNA1 (BioGRID) [PMID 31871319, 34079125]; PLXNB2 (BioGRID) [PMID 31871319]; PNN (BioGRID) [PMID 34079125]; PODXL (BioGRID) [PMID 31871319, 34079125]; PPA1 (BioGRID) [PMID 31871319]; PPFIA1 (BioGRID) [PMID 31871319, 34079125]; PPFIBP1 (BioGRID) [PMID 31871319, 34079125]; PPIA (BioGRID) [PMID 31871319]; PPIG (IntAct) [PMID 19637314]; PPP1CA (BioGRID) [PMID 34079125]; PPP1CB (BioGRID) [PMID 34079125]; PPP1R9A (BioGRID) [PMID 31871319, 34079125]; PPP2CA (HPRD) [PMID 17163575]; PPP2R1A (BioGRID) [PMID 31871319].
RHOB interacts with PRAF2 (IntAct) [PMID 19637314]; PRDX1 (BioGRID) [PMID 31871319]; PRDX2 (BioGRID) [PMID 31871319]; PRKCD (BioGRID) [PMID 34079125]; PRKCH (BioGRID) [PMID 34079125]; PRKCI (BioGRID) [PMID 31871319]; PRKD2 (BioGRID) [PMID 30652415]; PRKD3 (BioGRID) [PMID 34079125]; PRNP (IntAct/BioGRID) [PMID 29791485]; PSD3 (BioGRID) [PMID 34079125]; PSMC1 (BioGRID) [PMID 34079125]; PSMD1 (BioGRID) [PMID 31871319]; PTBP1 (BioGRID) [PMID 31871319]; PTPN1 (IntAct) [PMID 14722096]; PTPN13 (BioGRID) [PMID 31871319, 34079125]; PTPN14 (BioGRID) [PMID 31871319, 34079125]; PTPRF (BioGRID) [PMID 31871319]; PTPRG (BioGRID) [PMID 31871319, 34079125]; PTPRJ (BioGRID) [PMID 31871319]; PTPRK (BioGRID) [PMID 31871319]; PTPRM (BioGRID) [PMID 31871319]; PTPRS (BioGRID) [PMID 31871319]; PTRH2 (BioGRID) [PMID 31871319]; RAB10 (BioGRID) [PMID 34079125]; RAB11A (BioGRID) [PMID 34079125].
RHOB interacts with RAB11FIP1 (BioGRID) [PMID 31871319, 34079125]; RAB11FIP2 (BioGRID) [PMID 34079125]; RAB11FIP5 (BioGRID) [PMID 31871319, 34079125]; RAB13 (BioGRID) [PMID 34079125]; RAB18 (BioGRID) [PMID 31871319]; RAB1A (BioGRID) [PMID 31871319]; RAB23 (BioGRID) [PMID 31871319, 34079125]; RAB2A (BioGRID) [PMID 31871319]; RAB32 (BioGRID) [PMID 31871319]; RAB34 (BioGRID) [PMID 31871319]; RAB35 (BioGRID) [PMID 31871319]; RAB5B (BioGRID) [PMID 31871319]; RAB5C (BioGRID) [PMID 31871319]; RAB7A (BioGRID) [PMID 31871319, 34079125]; RAB8A (BioGRID) [PMID 31871319]; RAB8B (BioGRID) [PMID 34079125]; RAB9A (BioGRID) [PMID 31871319]; RAC1 (BioGRID) [PMID 25301945]; RACGAP1 (BioGRID) [PMID 34079125]; RAI14 (BioGRID) [PMID 31871319, 34079125]; RALA (BioGRID) [PMID 31871319]; RALBP1 (BioGRID) [PMID 34079125]; RALGAPA1 (BioGRID) [PMID 31871319, 34079125]; RALGAPA2 (BioGRID) [PMID 34079125]; RALGAPB (BioGRID) [PMID 31871319, 34079125].
RHOB interacts with RAP1A (BioGRID) [PMID 34079125]; RAP1B (BioGRID) [PMID 31871319]; RAP1GDS1 (BioGRID) [PMID 33961781]; RAP2C (BioGRID) [PMID 31871319]; RAPGEF6 (BioGRID) [PMID 34079125]; RAPH1 (BioGRID) [PMID 34079125]; RASAL2 (BioGRID) [PMID 31871319, 34079125]; RASSF8 (BioGRID) [PMID 34079125]; RBM28 (BioGRID) [PMID 34079125]; RBM34 (BioGRID) [PMID 34079125]; RBX1 (BioGRID) [PMID 25540389]; RDH11 (BioGRID) [PMID 34079125]; RELL1 (BioGRID) [PMID 31871319, 34079125]; RFTN1 (BioGRID) [PMID 34079125]; RHOA (BioGRID) [PMID 31871319, 33961781]; RHOC (BioGRID) [PMID 31871319]; RHPN2 (BioGRID/HPRD) [PMID 12473120, 31871319]; RICTOR (BioGRID) [PMID 31871319, 34079125]; RNF19A (BioGRID) [PMID 31871319]; ROBO1 (BioGRID) [PMID 31871319, 34079125]; ROBO2 (BioGRID) [PMID 34079125]; ROCK1 (BioGRID) [PMID 31871319, 34079125, 34187934]; ROCK2 (BioGRID) [PMID 31871319, 34079125]; ROR2 (BioGRID) [PMID 31871319, 34079125]; RP2 (BioGRID) [PMID 34079125].
RHOB interacts with RPL13A (BioGRID) [PMID 31871319]; RPL15 (BioGRID) [PMID 34079125]; RPL29 (BioGRID) [PMID 31871319]; RPL3 (BioGRID) [PMID 34079125]; RPL7A (BioGRID) [PMID 34079125]; RPN1 (BioGRID) [PMID 31871319]; RPS11 (BioGRID) [PMID 34079125]; RPS12 (BioGRID) [PMID 31871319]; RPS27A (BioGRID) [PMID 34079125]; RPS6 (BioGRID) [PMID 34079125]; RPUSD3 (BioGRID) [PMID 31871319]; RRAS2 (BioGRID) [PMID 31871319]; RRP12 (BioGRID) [PMID 31871319]; RRP36 (BioGRID) [PMID 34079125]; RSL1D1 (BioGRID) [PMID 31871319]; RTKN (BioGRID) [PMID 34079125, 34187934]; RTKN2 (BioGRID) [PMID 34079125]; SBF1 (BioGRID) [PMID 31871319, 34079125]; SCAMP1 (BioGRID) [PMID 31871319, 34079125]; SCAMP3 (BioGRID) [PMID 34079125]; SCARB1 (BioGRID) [PMID 31871319, 34079125]; SCFD1 (BioGRID) [PMID 34079125]; SCRIB (BioGRID) [PMID 31871319, 34079125]; SCYL2 (BioGRID) [PMID 34079125]; SDC2 (BioGRID) [PMID 31871319, 34079125].
RHOB interacts with SDCBP (BioGRID) [PMID 31871319]; SDK1 (BioGRID) [PMID 34079125]; SDK2 (BioGRID) [PMID 34079125]; SDR39U1 (BioGRID) [PMID 31871319]; SEC22B (BioGRID) [PMID 31871319]; SEMA4C (BioGRID) [PMID 34079125]; SEMA6D (BioGRID) [PMID 31871319]; SEPTIN11 (BioGRID) [PMID 31871319, 34079125]; SEPTIN2 (BioGRID) [PMID 34079125]; SEPTIN7 (BioGRID) [PMID 34079125]; SERTAD1 (IntAct) [PMID 19637314]; SFXN1 (BioGRID) [PMID 31871319, 34079125]; SFXN3 (BioGRID) [PMID 31871319]; SGIP1 (BioGRID) [PMID 33961781]; SH3BP4 (BioGRID) [PMID 31871319, 34079125]; SH3D19 (BioGRID) [PMID 34079125]; SH3GL1 (BioGRID) [PMID 34079125]; SHB (BioGRID) [PMID 34079125]; SHISA2 (BioGRID) [PMID 34079125]; SHROOM3 (BioGRID) [PMID 31871319, 34079125]; SIPA1L1 (BioGRID) [PMID 34079125]; SIPA1L2 (BioGRID) [PMID 34079125]; SIPA1L3 (BioGRID) [PMID 31871319, 34079125]; SIRPA (BioGRID) [PMID 34079125]; SLC11A2 (BioGRID) [PMID 31871319].
RHOB interacts with SLC12A2 (BioGRID) [PMID 31871319, 34079125]; SLC12A4 (BioGRID) [PMID 31871319]; SLC12A6 (BioGRID) [PMID 34079125]; SLC12A7 (BioGRID) [PMID 31871319, 34079125]; SLC16A1 (BioGRID) [PMID 31871319, 34079125]; SLC16A3 (BioGRID) [PMID 31871319]; SLC16A7 (BioGRID) [PMID 31871319]; SLC19A1 (BioGRID) [PMID 31871319, 34079125]; SLC1A3 (BioGRID) [PMID 34079125]; SLC1A5 (BioGRID) [PMID 31871319, 34079125]; SLC20A2 (BioGRID) [PMID 31871319, 34079125]; SLC22A4 (BioGRID) [PMID 31871319]; SLC22A5 (BioGRID) [PMID 31871319]; SLC25A1 (BioGRID) [PMID 31871319, 34079125]; SLC25A13 (BioGRID) [PMID 34079125]; SLC25A3 (BioGRID) [PMID 34079125]; SLC26A2 (BioGRID) [PMID 34079125]; SLC26A6 (BioGRID) [PMID 31871319, 34079125]; SLC29A1 (BioGRID) [PMID 31871319, 34079125]; SLC2A1 (BioGRID) [PMID 31871319, 34079125]; SLC2A14 (BioGRID) [PMID 31871319]; SLC30A1 (BioGRID) [PMID 31871319, 34079125]; SLC35A5 (BioGRID) [PMID 26186194]; SLC38A1 (BioGRID) [PMID 31871319, 34079125]; SLC38A2 (BioGRID) [PMID 31871319, 34079125].
RHOB interacts with SLC38A5 (BioGRID) [PMID 31871319]; SLC39A10 (BioGRID) [PMID 31871319, 34079125]; SLC39A14 (BioGRID) [PMID 31871319, 34079125]; SLC39A6 (BioGRID) [PMID 31871319, 34079125]; SLC3A2 (BioGRID) [PMID 31871319, 34079125]; SLC4A7 (BioGRID) [PMID 31871319, 34079125]; SLC5A3 (BioGRID) [PMID 34079125]; SLC6A15 (BioGRID) [PMID 31871319, 34079125]; SLC6A6 (BioGRID) [PMID 31871319, 34079125]; SLC6A8 (BioGRID) [PMID 31871319, 34079125]; SLC6A9 (BioGRID) [PMID 31871319]; SLC7A1 (BioGRID) [PMID 31871319, 34079125]; SLC7A11 (BioGRID) [PMID 31871319]; SLC7A2 (BioGRID) [PMID 31871319, 34079125]; SLC7A5 (BioGRID) [PMID 31871319, 34079125]; SLC7A6 (BioGRID) [PMID 31871319]; SLC9A1 (BioGRID) [PMID 31871319, 34079125]; SLCO4A1 (BioGRID) [PMID 31871319, 34079125]; SLITRK4 (BioGRID) [PMID 31871319]; SLITRK5 (BioGRID) [PMID 31871319]; SLK (BioGRID) [PMID 31871319, 34079125]; SMURF1 (IntAct/BioGRID) [PMID 25249323, 30587574]; SNAP23 (BioGRID) [PMID 31871319, 34079125]; SNAP29 (BioGRID) [PMID 31871319, 34079125]; SNAP47 (BioGRID) [PMID 34079125].
RHOB interacts with SNRPN (BioGRID) [PMID 31871319]; SNTB1 (BioGRID) [PMID 31871319, 34079125]; SNTB2 (BioGRID) [PMID 31871319]; SNX29 (BioGRID) [PMID 34079125]; SNX6 (BioGRID) [PMID 34079125]; SOWAHC (BioGRID) [PMID 31871319, 34079125]; SPAG1 (BioGRID) [PMID 34079125]; SPECC1 (BioGRID) [PMID 31871319, 34079125]; SPRED2 (BioGRID) [PMID 34079125]; SPRY4 (BioGRID) [PMID 34079125]; SPTAN1 (BioGRID) [PMID 31871319, 34079125]; SPTBN1 (BioGRID) [PMID 31871319, 34079125]; SPTBN2 (BioGRID) [PMID 31871319, 34079125]; SPTLC1 (BioGRID) [PMID 31871319]; SRC (BioGRID) [PMID 31871319, 34079125]; SRP9 (BioGRID) [PMID 31871319]; STAM2 (BioGRID) [PMID 34079125]; STEAP3 (BioGRID) [PMID 31871319, 34079125]; STIM2 (BioGRID) [PMID 34079125]; STK10 (BioGRID) [PMID 31871319, 34079125]; STK11IP (BioGRID) [PMID 31871319, 34079125]; STOM (BioGRID) [PMID 31871319, 34079125]; STON2 (BioGRID) [PMID 31871319, 34079125]; STT3A (BioGRID) [PMID 31871319]; STX10 (BioGRID) [PMID 31871319].
RHOB interacts with STX12 (BioGRID) [PMID 34079125]; STX16 (BioGRID) [PMID 31871319]; STX3 (BioGRID) [PMID 31871319, 34079125]; STX4 (BioGRID) [PMID 31871319]; STX6 (BioGRID) [PMID 31871319]; STX7 (BioGRID) [PMID 31871319, 34079125]; STX8 (BioGRID) [PMID 34079125]; STXBP3 (BioGRID) [PMID 31871319, 34079125]; SUN1 (BioGRID) [PMID 31871319]; SUPT16H (BioGRID) [PMID 31871319]; TAOK3 (BioGRID) [PMID 34079125]; TBC1D10A (BioGRID) [PMID 34079125]; TBC1D10B (BioGRID) [PMID 34079125]; TBC1D2B (BioGRID) [PMID 34079125]; TECR (BioGRID) [PMID 34079125]; TENM2 (BioGRID) [PMID 31871319]; TENM3 (BioGRID) [PMID 31871319, 34079125]; TFRC (BioGRID) [PMID 31871319, 34079125]; TGFBR1 (BioGRID) [PMID 31871319]; THEM6 (BioGRID) [PMID 31871319]; TIAM1 (BioGRID) [PMID 31871319, 34079125]; TIAM2 (BioGRID) [PMID 34079125]; TJP1 (BioGRID) [PMID 31871319, 34079125]; TJP2 (BioGRID) [PMID 31871319, 34079125]; TM9SF3 (BioGRID) [PMID 31871319].
RHOB interacts with TMCO1 (BioGRID) [PMID 34079125]; TMEM126A (BioGRID) [PMID 31871319]; TMEM138 (BioGRID) [PMID 31871319]; TMEM192 (BioGRID) [PMID 33545068]; TMEM209 (BioGRID) [PMID 31871319]; TMEM237 (BioGRID) [PMID 31871319, 34079125]; TMEM41B (BioGRID) [PMID 31871319]; TMEM59 (BioGRID) [PMID 31871319]; TMEM87A (BioGRID) [PMID 31871319, 34079125]; TMTC3 (BioGRID) [PMID 31871319]; TNFAIP1 (IntAct/BioGRID) [PMID 19637314, 33159672]; TNFRSF10A (BioGRID) [PMID 31871319]; TNFRSF10B (BioGRID) [PMID 31871319]; TNIK (BioGRID) [PMID 34079125]; TOMM40 (BioGRID) [PMID 31871319]; TOP2B (BioGRID) [PMID 31871319]; TPD52L2 (BioGRID) [PMID 34079125]; TRABD (BioGRID) [PMID 31871319]; TRIO (BioGRID) [PMID 34079125]; TRIOBP (BioGRID) [PMID 31871319]; TRIP6 (BioGRID) [PMID 33961781]; TRMT10C (BioGRID) [PMID 31871319, 34079125]; TRPM7 (BioGRID) [PMID 31871319, 34079125]; TSC2 (BioGRID) [PMID 30297842]; TSR3 (BioGRID) [PMID 33961781].
RHOB interacts with TTC7B (BioGRID) [PMID 31871319]; TTK (BioGRID) [PMID 34079125]; TUBA1B (BioGRID) [PMID 31871319]; TULP3 (BioGRID) [PMID 31871319, 34079125]; UACA (BioGRID) [PMID 31871319, 34079125]; UBA1 (BioGRID) [PMID 31871319]; UBA52 (BioGRID) [PMID 34079125]; UBB (BioGRID) [PMID 31871319, 34079125]; UBC (BioGRID) [PMID 34079125]; UBE2I (BioGRID) [PMID 30297842]; UBIAD1 (BioGRID) [PMID 34079125]; UBR2 (BioGRID) [PMID 31871319]; UGCG (BioGRID) [PMID 31871319]; UNC5B (BioGRID) [PMID 34079125]; UNC5C (BioGRID) [PMID 34079125]; UPF3B (BioGRID) [PMID 34079125]; UQCRC2 (BioGRID) [PMID 34079125]; USP31 (BioGRID) [PMID 34079125]; USP32 (BioGRID) [PMID 34079125]; USP6NL (BioGRID) [PMID 31871319, 34079125]; USP9X (BioGRID) [PMID 31871319]; UTP20 (BioGRID) [PMID 31871319]; UTP23 (BioGRID) [PMID 34079125]; UTRN (BioGRID) [PMID 31871319, 34079125]; VAMP2 (BioGRID) [PMID 34079125].
RHOB interacts with VAMP3 (BioGRID) [PMID 31871319, 34079125]; VAMP7 (BioGRID) [PMID 31871319, 34079125]; VAMP8 (BioGRID) [PMID 31871319]; VANGL1 (BioGRID) [PMID 31871319, 34079125]; VANGL2 (BioGRID) [PMID 31871319, 34079125]; VASN (BioGRID) [PMID 31871319]; VCP (BioGRID) [PMID 31871319]; VPS13A (BioGRID) [PMID 31871319, 34079125]; VPS45 (BioGRID) [PMID 31871319, 34079125]; VPS51 (BioGRID) [PMID 34079125]; VTI1B (BioGRID) [PMID 31871319]; WASF1 (BioGRID) [PMID 34079125]; WASF2 (BioGRID) [PMID 34079125]; WDR44 (BioGRID) [PMID 34079125]; WDR6 (BioGRID) [PMID 31871319, 34079125]; WLS (BioGRID) [PMID 31871319, 34079125]; WWP2 (BioGRID) [PMID 31871319]; XPO1 (BioGRID) [PMID 34079125]; XPR1 (BioGRID) [PMID 31871319, 34079125]; YES1 (BioGRID) [PMID 31871319, 34079125]; YKT6 (BioGRID) [PMID 31871319, 34079125]; YWHAG (BioGRID) [PMID 31871319]; ZC3HAV1 (BioGRID) [PMID 31871319, 34079125]; ZDHHC20 (BioGRID) [PMID 31871319, 34079125]; ZDHHC5 (BioGRID) [PMID 31871319, 34079125].
RHOB interacts with ZDHHC8 (BioGRID) [PMID 31871319]; ZFYVE16 (BioGRID) [PMID 34079125]; ZFYVE9 (BioGRID) [PMID 34079125]; ZKSCAN5 (BioGRID) [PMID 34187934].